# cellular response to hydrogen peroxide

Organism: Mus musculus
Source: miEAA, miRPathDB GO Biological process mature

microRNAs (2):
mmu-miR-142a-5p mmu-miR-186-5p
